# natriuretic peptide receptor activity

Organism: Bos taurus
Source: Gene Ontology annotations
Aspect: molecular function
Evidence codes: IBA biological aspect of ancestor; IEA electronic annotation; ISS sequence or structural similarity

Combining with a natriuretic peptide and transmitting the signal to initiate a change in cell activity.

Genes annotated directly (3):
- NPR2 (natriuretic peptide receptor 2): enables, ISS; IBA
- NPR3 (natriuretic peptide receptor 3): enables, ISS; IBA
- NPR1 (natriuretic peptide receptor 1): enables, IEA

Identifier: GO:0016941
Parent terms: is a peptide receptor activity
